# ubiquitin-protein transferase activity

Organism: Candida tropicalis MYA-3404
Source: Gene Ontology annotations
Aspect: molecular function
Evidence codes: IEA electronic annotation

Catalysis of the transfer of ubiquitin from one protein to another via the reaction X-Ub + Y = Y-Ub + X, where both X-Ub and Y-Ub are covalent linkages.

Genes annotated directly: enables, IEA (16):
BRE1, CDC4, CDC53, CTRG_00080, CTRG_00340, CTRG_00402, CTRG_00964, CTRG_02307, CTRG_02341, CTRG_03893, CTRG_05101, CTRG_05612, RAD6, RSP5, TOM1, UBR1

Identifier: GO:0004842
Parent terms: is a ubiquitin-like protein transferase activity
Child terms with annotated genes: ubiquitin protein ligase activity (2)
